IL23A
Homo sapiens, Harmonizome dataset Pathway Commons Protein-Protein Interactions

interleukin 23, alpha subunit p19. This gene encodes a subunit of the heterodimeric cytokine interleukin 23 (IL23). IL23 is composed of this protein and the p40 subunit of interleukin 12 (IL12B). The receptor of IL23 is formed by the beta 1 subunit of IL12 (IL12RB1) and an IL23 specific subunit, IL23R. Both IL23 and IL12 can activate the transcription activator STAT4, and stimulate the production of interferon-gamma (IFNG). In contrast to IL12, which acts mainly on naive CD4(+) T cells, IL23 preferentially acts on memory CD4(+) T cells. [provided by RefSeq, Jul 2008] (NCBI Entrez Gene Database, 51561)

Link: http://www.ncbi.nlm.nih.gov/gene/51561
Set type: interacting protein
Association: protein-protein associations from low-throughput or high-throughput protein-protein interaction data
Measurement: association by data aggregation

Genes (21):
SLA2 SOS2 PIK3CB SHC1 STAT5A JAK3 SOS1 IRS2 IL12RB1 STAT4 HERPUD1 IL12B STAT3 RELA STAT1 IL23R PIK3CA NFKBIA NFKB1 PIK3R1 IRS1
